# fructose binding

Organism: Macaca mulatta
Source: Gene Ontology annotations
Aspect: molecular function
Evidence codes: IEA electronic annotation

Binding to the D- or L-enantiomer of fructose, the ketohexose arabino-hex-2-ulose.

Genes annotated directly: enables, IEA (5):
- ALDOA (aldolase, fructose-bisphosphate A)
- ALDOB (aldolase, fructose-bisphosphate B)
- CLEC4G (C-type lectin domain family 4 member G)
- PFKL (phosphofructokinase, liver type)
- PFKM (phosphofructokinase, muscle)

Identifier: GO:0070061
Parent terms: is a monosaccharide binding
